# dihydrofolate synthase activity

Organism: Schizosaccharomyces pombe
Source: Gene Ontology annotations
Aspect: molecular function
Evidence codes: IBA biological aspect of ancestor; IEA electronic annotation

Catalysis of the reaction: ATP + dihydropterate + L-glutamate = ADP + phosphate + dihydrofolate.

Genes annotated directly (1):
- fol3 (folylpolyglutamate synthase): enables, IEA; IBA

Identifier: GO:0008841
Parent terms: is a acid-amino acid ligase activity
